Organism: Macaca mulatta
Source: Gene Ontology annotations
Aspect: biological process
Evidence codes: IEA electronic annotation

Genes annotated directly: involved in, IEA (19):
ABI3, AP2M1, BCL2L1, CLTC, DAB2, LOC699292, LRRC15, MRAP, NUMB, PICALM, PID1, PPP2R5A, RHOQ, SFN, TGFB1, TMBIM1, TMEM59, WNK3, WNK4

Further genes annotated to more specific terms (5):
- CSK (C-terminal Src kinase)
- LYPLA1 (lysophospholipase 1)
- A0A5F8AN00
- PKDCC (protein kinase domain containing, cytoplasmic)
- LYPLAL1 (lysophospholipase like 1)

GO term: negative regulation of protein localization to plasma membrane
Any process that stops, prevents or reduces the frequency, rate or extent of protein localization to plasma membrane.
Identifier: GO:1903077
Synonyms: down regulation of protein localisation in plasma membrane; down regulation of protein localization in plasma membrane; down regulation of protein localization to plasma membrane; down-regulation of protein localisation in plasma membrane; down-regulation of protein localization in plasma membrane; down-regulation of protein localization to plasma membrane
Parent terms: is a regulation of protein localization to plasma membrane; is a negative regulation of protein localization to cell periphery; is a negative regulation of protein localization to membrane
Regulates: negatively regulates protein localization to plasma membrane
Child terms with annotated genes: negative regulation of Golgi to plasma membrane protein transport (5)
